microRNA set: intracellular non-membrane-bounded organelle (GO:0043232)
Species: Mus musculus
Database: miEAA, GO Annotations indirect mature

microRNAs (20):
mmu-let-7b-5p, mmu-miR-149-5p, mmu-miR-15a-5p, mmu-miR-1912-3p, mmu-miR-19b-3p, mmu-miR-24-3p, mmu-miR-297a-5p, mmu-miR-329-3p, mmu-miR-340-5p, mmu-miR-34a-5p, mmu-miR-362-3p, mmu-miR-425-5p, mmu-miR-466f-3p, mmu-miR-466i-3p, mmu-miR-466m-3p, mmu-miR-466o-3p, mmu-miR-541-5p, mmu-miR-543-3p, mmu-miR-7b-5p, mmu-miR-9-5p
